Organism: Homo sapiens
Source: miEAA, NPInter mature

microRNAs (9):
- hsa-miR-140-3p
- hsa-miR-200b-5p
- hsa-miR-200c-3p
- hsa-miR-217-5p
- hsa-miR-374c-5p
- hsa-miR-429
- hsa-miR-655-3p
- hsa-miR-665
- hsa-miR-93-3p

microRNA set: MICALL1
